Organism: Rattus norvegicus
Source: Rat Genome Database disease ontology annotations
Evidence codes: ISO sequence orthology

Genes annotated directly (4):
- Btk (Bruton tyrosine kinase): disease progression, ISO PMID:31247078
- Dnmt1 (DNA methyltransferase 1): ISO PMID:22572543
- Dnmt3b (DNA methyltransferase 3 beta): ISO PMID:22572543
- Dnmt3a (DNA methyltransferase 3 alpha): ISO PMID:22572543

Disease: endometriosis of uterus
A uterine disease that is characterized by the presence of endometrial tissue grows outside of the endometrium, such as into the myometrium.
Identifier: DOID:288
Synonyms: adenomyosis; endometriosis interna; endometriosis of myometrium; myometrium endometriosis; uterine adenomyosis
Parent terms: is a endometriosis; is a uterine disease
